Left Bundle-Branch Block
Homo sapiens, DisGeNET, all sources

UMLS: C0023211
Class: Disease or Syndrome

Score 0.1 to 0.3 (7):
SCN5A CALCR CALR DES MYBPC3 SLC6A8 PRKAG2

Score below 0.1, mostly text-mined (17):
- AZU1 (azurocidin 1)
- HDLBP (high density lipoprotein binding protein)
- SLBP (stem-loop histone mRNA binding protein)
- STAM2 (signal transducing adaptor molecule 2)
- HEBP1 (heme binding protein 1)
- ACE (angiotensin I converting enzyme)
- LORICRIN (loricrin cornified envelope precursor protein)
- LOXL2 (lysyl oxidase like 2)
- NFATC4 (nuclear factor of activated T cells 4)
- NSF (N-ethylmaleimide sensitive factor, vesicle fusing ATPase)
- PMP22 (peripheral myelin protein 22)
- SRF (serum response factor)
- NPRL3 (NPR3 like, GATOR1 complex subunit)
- VPS13D (vacuolar protein sorting 13 homolog D)
- USE1 (unconventional SNARE in the ER 1)
- P2RY12 (purinergic receptor P2Y12)
- UBE2Z (ubiquitin conjugating enzyme E2 Z)
